GO term: rRNA methyltransferase activity
Species: Arabidopsis thaliana
Database: Gene Ontology annotations
Description: Catalysis of the transfer of a methyl group from S-adenosyl-L-methionine to a nucleoside residue in an rRNA molecule. The methyl group can be transfered to the nucleobase or to the ribose group of the nucleoside.
Identifier: GO:0008649
Parent terms: is a RNA methyltransferase activity; is a S-adenosylmethionine-dependent methyltransferase activity; is a catalytic activity, acting on a rRNA
Child terms with annotated genes: rRNA (adenine) methyltransferase activity (5); rRNA (cytosine) methyltransferase activity (9); rRNA (guanine) methyltransferase activity (4); rRNA (uridine) methyltransferase activity (10); rRNA (pseudouridine) methyltransferase activity (2)
Aspect: molecular function
Evidence codes: IBA biological aspect of ancestor; IEA electronic annotation

Genes annotated directly (5):
- AT4G25730 (FtsJ-like methyltransferase family protein): enables, IEA
- AT5G50110 (S-adenosyl-L-methionine-dependent methyltransferases superfamily protein): enables, IEA
- AT5G52490 (Fibrillarin family protein): enables, IBA
- FIB1 (fibrillarin 1): enables, IBA
- FIB2 (fibrillarin 2): enables, IBA

Further genes annotated to more specific terms (27):
- AT1G06560 (NOL1/NOP2/sun family protein)
- AT1G54310 (S-adenosyl-L-methionine-dependent methyltransferases superfamily protein)
- AT1G55790 (ferredoxin-fold anticodon-binding domain protein)
- AT1G55800 (uncharacterized protein)
- AT1G55803 (ferredoxin-fold anticodon-binding domain protein)
- AT2G11045 (ATP-binding protein)
- AT2G22400 (S-adenosyl-L-methionine-dependent methyltransferases superfamily protein)
- AT3G28460 (methyltransferase)
- AT3G57000 (nucleolar essential protein-like protein)
- AT4G26485 (methyltransferase small domain protein)
- AT4G26600 (S-adenosyl-L-methionine-dependent methyltransferases superfamily protein)
- AT4G40000 (S-adenosyl-L-methionine-dependent methyltransferases superfamily protein)
- AT5G02645 (ncRNA)
- AT5G10620 (methyltransferase)
- AT5G10910 (mraW methylase family protein)
- AT5G13830 (FtsJ-like methyltransferase family protein)
- AT5G25030 (ATP-binding protein (DUF2431))
- AT5G26180 (S-adenosyl-L-methionine-dependent methyltransferases superfamily protein)
- AT5G40530 (S-adenosyl-L-methionine-dependent methyltransferases superfamily protein)
- AT5G56060 (ATP-binding protein, putative (DUF2431))
- AT5G56075 (methyltransferase small domain protein, putative (DUF2431))
- AT5G66180 (S-adenosyl-L-methionine-dependent methyltransferases superfamily protein)
- DIM1A (Ribosomal RNA adenine dimethylase family protein)
- DIM1B (Ribosomal RNA adenine dimethylase family protein)
- OLI2 (S-adenosyl-L-methionine-dependent methyltransferases superfamily protein)
- PFC1 (Ribosomal RNA adenine dimethylase family protein)
- RID2 (S-adenosyl-L-methionine-dependent methyltransferases superfamily protein)
